Organism: Homo sapiens
Source: Harmonizome dataset PFOCR Pathway Figure Associations 2024
Set type: pathway
Association: protein-pathway associations extracted from figures in published literature
Measurement: association by literature curation

Genes (14):
- COL1A1 (collagen type I alpha 1 chain)
- COL2A1 (collagen type II alpha 1 chain)
- COL4A1 (collagen type IV alpha 1 chain)
- COL4A2 (collagen type IV alpha 2 chain)
- COL4A3 (collagen type IV alpha 3 chain)
- COL4A4 (collagen type IV alpha 4 chain)
- COL4A6 (collagen type IV alpha 6 chain)
- COL6A1 (collagen type VI alpha 1 chain)
- COL6A2 (collagen type VI alpha 2 chain)
- COL6A3 (collagen type VI alpha 3 chain)
- LAMA2 (laminin subunit alpha 2)
- LAMA4 (laminin subunit alpha 4)
- LAMB2 (laminin subunit beta 2)
- LAMC2 (laminin subunit gamma 2)

Gene list: PMC10788715__F5
MiRNA-766-3p inhibited gastric cancer via targeting COL1A1 and regulating the PI3K/AKT signaling pathway (Pathway Figure Optical Character Recognition, )
Study: PMC10788715
Link: https://pfocr.wikipathways.org/figures/PMC10788715__F5.html
